ROSE BENGAL
Homo sapiens, DSigDB

Evidence: text mining of abstracts

Genes named with it (3):
- RHO (rhodopsin): PMID 20094009, 22864772, 20492570, 22924673, 24316388, 21969300
- TNF (tumor necrosis factor): PMID 21761418, 20577087, 24956851, 23828594, 20019361, 21139696
- TRAPPC9 (trafficking protein particle complex subunit 9): PMID 23116922, 24392330, 20607867, 23620425, 23069586, 24190233
